Curated Gene Ontology annotations of one organism
Evidence codes: EXP inferred from experiment; IDA direct assay; IPI physical interaction; ISS sequence or structural similarity

RNA-directed RNA polymerase activity (molecular function, GO:0003968)
- P03300 (Genome polyprotein): enables, IDA PMID:8380083; enables, IDA PMID:2819863

cysteine-type endopeptidase activity (molecular function, GO:0004197)
- P03300: enables, EXP PMID:8097606

protein binding (molecular function, GO:0005515)
- P03300: enables, IPI with UniProtKB:Q92538 PMID:23572552; enables, IPI with UniProtKB:Q9H3P7 PMID:23572552; enables, IPI with UniProtKB:Q9UBF8 PMID:23572552

ribonucleoside triphosphate phosphatase activity (molecular function, GO:0017111)
- P03300: enables, EXP PMID:8385138; enables, EXP PMID:30231078; enables, EXP PMID:7730315

host cell cytoplasm (cellular component, GO:0030430)
- P03300: located in, EXP PMID:15016543; located in, ISS

host cell cytoplasmic vesicle membrane (cellular component, GO:0044162)
- P0DTB3 (ORF2p protein): located in, ISS

host cell nucleus (cellular component, GO:0042025)
- P03300: located in, EXP PMID:15016543

viral capsid (cellular component, GO:0019028)
- P03300: located in, IDA PMID:1851815

positive stranded viral RNA replication (biological process, GO:0039690)
- P03300: involved in, IDA PMID:17400557

symbiont-mediated activation of host autophagy (biological process, GO:0039520)
- P03300: involved in, IDA PMID:17804493

symbiont-mediated suppression of host mRNA export from nucleus (biological process, GO:0039522)
- P03300: involved in, IDA PMID:19789179

symbiont-mediated suppression of host translation initiation (biological process, GO:0039606)
- P03300: involved in, IDA PMID:9755863

viral RNA genome replication (biological process, GO:0039694)
- P03300: involved in, IDA PMID:2535728

virion assembly (biological process, GO:0019068)
- P03300: involved in, IDA PMID:1851815

Organism: Human poliovirus 1 Mahoney
